GO term: negative regulation of cytotoxic T cell differentiation
Species: Homo sapiens
Database: Gene Ontology annotations
Description: Any process that stops, prevents, or reduces the frequency, rate or extent of cytotoxic T cell differentiation.
Identifier: GO:0045584
Synonyms: down regulation of cytotoxic T cell differentiation; down-regulation of cytotoxic T cell differentiation; downregulation of cytotoxic T cell differentiation; negative regulation of cytotoxic T lymphocyte differentiation; negative regulation of cytotoxic T-cell differentiation; negative regulation of cytotoxic T-lymphocyte differentiation
Parent terms: is a negative regulation of T cell differentiation; is a regulation of cytotoxic T cell differentiation
Regulates: negatively regulates cytotoxic T cell differentiation
Aspect: biological process
Evidence codes: IMP mutant phenotype

Genes annotated directly (1):
- LILRB4 (leukocyte immunoglobulin like receptor B4): involved in, IMP PMID:16493035
